short-rib thoracic dysplasia 7 with or without polydactyly
Homo sapiens, Alliance of Genome Resources disease annotations

An asphyxiating thoracic dystrophy that has material basis in homozygous or compound heterozygous mutation in the WDR35 gene on chromosome 2p21.1.

Identifier: DOID:0110090
Synonyms: short rib-polydactyly syndrome 5; short rib-polydactyly syndrome type V; SRPS5; SRTD7
Parent terms: is a asphyxiating thoracic dystrophy; is a autosomal recessive disease; is a digenic disease
Evidence codes: IAGP association of genotype and phenotype; IEA electronic annotation

Associated genes (1):
- WDR35 (WD repeat domain 35): implicated via orthology, IEA based on Wdr35 (Mmu) | implicated, IAGP
